Organism: Bos taurus
Source: Gene Ontology annotations
Aspect: biological process
Evidence codes: IEA electronic annotation

Genes annotated directly (2):
- ANO1 (anoctamin 1): involved in, IEA
- FOXF1 (forkhead box F1): involved in, IEA

GO term: trachea development
The process whose specific outcome is the progression of a trachea over time, from its formation to the mature structure. The trachea is the portion of the airway that attaches to the bronchi as it branches.
Identifier: GO:0060438
Parent terms: is a animal organ development; part of respiratory system development
